Factor: FOXO1 (forkhead box O1)
Organism: Homo sapiens
Source: GTRD 20.06 (part 3 of 6)
Method: at least one ChIP-seq meta-cluster of the factor in the promoter, -1000 to +100 bp from the transcription start site

Bound genes, continued:
ENSG00000246334, ENSG00000246560, ENSG00000246596, ENSG00000246627, ENSG00000246877, ENSG00000246889, ENSG00000247199, ENSG00000247317, ENSG00000247324, ENSG00000247381, ENSG00000247699, ENSG00000247735, ENSG00000248092, ENSG00000248121, ENSG00000248161, ENSG00000248231, ENSG00000248275, ENSG00000248334, ENSG00000248444, ENSG00000248458, ENSG00000248503, ENSG00000248539, ENSG00000248569, ENSG00000248571, ENSG00000248577,
ENSG00000248587, ENSG00000248641, ENSG00000248682, ENSG00000248727, ENSG00000248740, ENSG00000248861, ENSG00000248949, ENSG00000248993, ENSG00000248996, ENSG00000249006, ENSG00000249085, ENSG00000249096, ENSG00000249105, ENSG00000249149, ENSG00000249189, ENSG00000249216, ENSG00000249240, ENSG00000249249, ENSG00000249288, ENSG00000249332, ENSG00000249334, ENSG00000249368, ENSG00000249407, ENSG00000249421, ENSG00000249494,
ENSG00000249519, ENSG00000249650, ENSG00000249669, ENSG00000249673, ENSG00000249679, ENSG00000249689, ENSG00000249738, ENSG00000249740, ENSG00000249774, ENSG00000249786, ENSG00000249790, ENSG00000249846, ENSG00000249881, ENSG00000249888, ENSG00000249898, ENSG00000250031, ENSG00000250038, ENSG00000250091, ENSG00000250166, ENSG00000250214, ENSG00000250222, ENSG00000250244, ENSG00000250250, ENSG00000250253, ENSG00000250256,
ENSG00000250272, ENSG00000250299, ENSG00000250330, ENSG00000250349, ENSG00000250409, ENSG00000250507, ENSG00000250568, ENSG00000250622, ENSG00000250634, ENSG00000250644, ENSG00000250666, ENSG00000250692, ENSG00000250727, ENSG00000250740, ENSG00000250762, ENSG00000250770, ENSG00000250900, ENSG00000250922, ENSG00000250938, ENSG00000250972, ENSG00000250999, ENSG00000251015, ENSG00000251131, ENSG00000251161, ENSG00000251187,
ENSG00000251301, ENSG00000251342, ENSG00000251405, ENSG00000251445, ENSG00000251458, ENSG00000251508, ENSG00000251521, ENSG00000251535, ENSG00000251940, ENSG00000252011, ENSG00000252190, ENSG00000252192, ENSG00000252211, ENSG00000252408, ENSG00000252409, ENSG00000252410, ENSG00000252839, ENSG00000253133, ENSG00000253173, ENSG00000253186, ENSG00000253217, ENSG00000253227, ENSG00000253266, ENSG00000253269, ENSG00000253318,
ENSG00000253320, ENSG00000253330, ENSG00000253379, ENSG00000253395, ENSG00000253428, ENSG00000253434, ENSG00000253439, ENSG00000253445, ENSG00000253456, ENSG00000253467, ENSG00000253477, ENSG00000253496, ENSG00000253535, ENSG00000253552, ENSG00000253553, ENSG00000253582, ENSG00000253603, ENSG00000253618, ENSG00000253631, ENSG00000253633, ENSG00000253653, ENSG00000253669, ENSG00000253688, ENSG00000253695, ENSG00000253720,
ENSG00000253772, ENSG00000253817, ENSG00000253861, ENSG00000253879, ENSG00000253884, ENSG00000253924, ENSG00000253940, ENSG00000253952, ENSG00000253981, ENSG00000253997, ENSG00000254027, ENSG00000254170, ENSG00000254187, ENSG00000254215, ENSG00000254265, ENSG00000254313, ENSG00000254314, ENSG00000254333, ENSG00000254453, ENSG00000254454, ENSG00000254455, ENSG00000254479, ENSG00000254481, ENSG00000254483, ENSG00000254518,
ENSG00000254522, ENSG00000254552, ENSG00000254584, ENSG00000254635, ENSG00000254670, ENSG00000254678, ENSG00000254727, ENSG00000254732, ENSG00000254733, ENSG00000254779, ENSG00000254791, ENSG00000254799, ENSG00000254811, ENSG00000254854, ENSG00000254887, ENSG00000254892, ENSG00000254893, ENSG00000254894, ENSG00000254929, ENSG00000254979, ENSG00000255073, ENSG00000255091, ENSG00000255104, ENSG00000255121, ENSG00000255139,
ENSG00000255166, ENSG00000255198, ENSG00000255226, ENSG00000255236, ENSG00000255254, ENSG00000255292, ENSG00000255369, ENSG00000255397, ENSG00000255427, ENSG00000255432, ENSG00000255439, ENSG00000255507, ENSG00000255508, ENSG00000255513, ENSG00000255518, ENSG00000255568, ENSG00000255585, ENSG00000255606, ENSG00000255663, ENSG00000255730, ENSG00000255760, ENSG00000255790, ENSG00000255921, ENSG00000255968, ENSG00000255992,
ENSG00000256028, ENSG00000256073, ENSG00000256083, ENSG00000256164, ENSG00000256206, ENSG00000256350, ENSG00000256353, ENSG00000256377, ENSG00000256407, ENSG00000256464, ENSG00000256500, ENSG00000256566, ENSG00000256591, ENSG00000256594, ENSG00000256632, ENSG00000256633, ENSG00000256646, ENSG00000256720, ENSG00000256721, ENSG00000256748, ENSG00000256825, ENSG00000256837, ENSG00000256917, ENSG00000256950, ENSG00000256966,
ENSG00000257052, ENSG00000257135, ENSG00000257155, ENSG00000257169, ENSG00000257221, ENSG00000257252, ENSG00000257287, ENSG00000257289, ENSG00000257327, ENSG00000257341, ENSG00000257379, ENSG00000257433, ENSG00000257489, ENSG00000257580, ENSG00000257622, ENSG00000257624, ENSG00000257666, ENSG00000257718, ENSG00000257808, ENSG00000257818, ENSG00000257839, ENSG00000257921, ENSG00000257956, ENSG00000257966, ENSG00000258011,
ENSG00000258017, ENSG00000258048, ENSG00000258051, ENSG00000258074, ENSG00000258077, ENSG00000258082, ENSG00000258101, ENSG00000258142, ENSG00000258179, ENSG00000258186, ENSG00000258205, ENSG00000258230, ENSG00000258285, ENSG00000258325, ENSG00000258376, ENSG00000258457, ENSG00000258503, ENSG00000258507, ENSG00000258537, ENSG00000258539, ENSG00000258568, ENSG00000258569, ENSG00000258592, ENSG00000258623, ENSG00000258626,
ENSG00000258655, ENSG00000258658, ENSG00000258674, ENSG00000258691, ENSG00000258694, ENSG00000258704, ENSG00000258711, ENSG00000258732, ENSG00000258748, ENSG00000258793, ENSG00000258809, ENSG00000258829, ENSG00000258881, ENSG00000258915, ENSG00000258917, ENSG00000258941, ENSG00000258957, ENSG00000258982, ENSG00000258989, ENSG00000258993, ENSG00000258999, ENSG00000259003, ENSG00000259053, ENSG00000259060, ENSG00000259066,
ENSG00000259080, ENSG00000259086, ENSG00000259088, ENSG00000259096, ENSG00000259115, ENSG00000259130, ENSG00000259132, ENSG00000259144, ENSG00000259164, ENSG00000259196, ENSG00000259215, ENSG00000259251, ENSG00000259269, ENSG00000259273, ENSG00000259286, ENSG00000259316, ENSG00000259319, ENSG00000259347, ENSG00000259349, ENSG00000259354, ENSG00000259363, ENSG00000259369, ENSG00000259370, ENSG00000259372, ENSG00000259375,
ENSG00000259404, ENSG00000259424, ENSG00000259433, ENSG00000259467, ENSG00000259477, ENSG00000259500, ENSG00000259521, ENSG00000259544, ENSG00000259557, ENSG00000259577, ENSG00000259595, ENSG00000259609, ENSG00000259632, ENSG00000259641, ENSG00000259650, ENSG00000259685, ENSG00000259687, ENSG00000259700, ENSG00000259702, ENSG00000259709, ENSG00000259712, ENSG00000259717, ENSG00000259742, ENSG00000259747, ENSG00000259753,
ENSG00000259784, ENSG00000259826, ENSG00000259827, ENSG00000259843, ENSG00000259856, ENSG00000259863, ENSG00000259867, ENSG00000259900, ENSG00000259923, ENSG00000259943, ENSG00000259953, ENSG00000260005, ENSG00000260007, ENSG00000260018, ENSG00000260057, ENSG00000260093, ENSG00000260101, ENSG00000260103, ENSG00000260148, ENSG00000260156, ENSG00000260213, ENSG00000260249, ENSG00000260281, ENSG00000260282, ENSG00000260285,
ENSG00000260342, ENSG00000260352, ENSG00000260404, ENSG00000260420, ENSG00000260430, ENSG00000260469, ENSG00000260479, ENSG00000260493, ENSG00000260497, ENSG00000260498, ENSG00000260519, ENSG00000260526, ENSG00000260537, ENSG00000260565, ENSG00000260572, ENSG00000260641, ENSG00000260657, ENSG00000260669, ENSG00000260678, ENSG00000260714, ENSG00000260735, ENSG00000260742, ENSG00000260774, ENSG00000260776, ENSG00000260778,
ENSG00000260828, ENSG00000260861, ENSG00000260887, ENSG00000260908, ENSG00000260914, ENSG00000260927, ENSG00000261002, ENSG00000261029, ENSG00000261067, ENSG00000261071, ENSG00000261080, ENSG00000261102, ENSG00000261147, ENSG00000261202, ENSG00000261215, ENSG00000261220, ENSG00000261226, ENSG00000261227, ENSG00000261235, ENSG00000261416, ENSG00000261420, ENSG00000261423, ENSG00000261437, ENSG00000261459, ENSG00000261471,
ENSG00000261485, ENSG00000261514, ENSG00000261548, ENSG00000261553, ENSG00000261559, ENSG00000261575, ENSG00000261595, ENSG00000261611, ENSG00000261614, ENSG00000261717, ENSG00000261727, ENSG00000261759, ENSG00000261804, ENSG00000261832, ENSG00000261884, ENSG00000261886, ENSG00000262000, ENSG00000262097, ENSG00000262099, ENSG00000262304, ENSG00000262352, ENSG00000262481, ENSG00000262633, ENSG00000262660, ENSG00000262703,
ENSG00000262810, ENSG00000262879, ENSG00000263020, ENSG00000263125, ENSG00000263212, ENSG00000263293, ENSG00000263307, ENSG00000263370, ENSG00000263405, ENSG00000263620, ENSG00000263627, ENSG00000263709, ENSG00000263809, ENSG00000263873, ENSG00000263884, ENSG00000263917, ENSG00000263934, ENSG00000263963, ENSG00000264031, ENSG00000264057, ENSG00000264070, ENSG00000264148, ENSG00000264187, ENSG00000264443, ENSG00000264458,
ENSG00000264488, ENSG00000264538, ENSG00000264644, ENSG00000264659, ENSG00000264860, ENSG00000264920, ENSG00000265008, ENSG00000265028, ENSG00000265118, ENSG00000265257, ENSG00000265342, ENSG00000265415, ENSG00000265451, ENSG00000265574, ENSG00000265690, ENSG00000265794, ENSG00000265897, ENSG00000266202, ENSG00000266304, ENSG00000266306, ENSG00000266445, ENSG00000266473, ENSG00000266802, ENSG00000266865, ENSG00000266891,
ENSG00000266904, ENSG00000266929, ENSG00000266950, ENSG00000266969, ENSG00000266994, ENSG00000267001, ENSG00000267002, ENSG00000267036, ENSG00000267047, ENSG00000267059, ENSG00000267121, ENSG00000267140, ENSG00000267174, ENSG00000267179, ENSG00000267199, ENSG00000267239, ENSG00000267278, ENSG00000267280, ENSG00000267282, ENSG00000267299, ENSG00000267314, ENSG00000267321, ENSG00000267334, ENSG00000267340, ENSG00000267352,
ENSG00000267355, ENSG00000267360, ENSG00000267375, ENSG00000267395, ENSG00000267396, ENSG00000267416, ENSG00000267422, ENSG00000267426, ENSG00000267436, ENSG00000267441, ENSG00000267446, ENSG00000267475, ENSG00000267477, ENSG00000267480, ENSG00000267519, ENSG00000267532, ENSG00000267533, ENSG00000267552, ENSG00000267581, ENSG00000267583, ENSG00000267598, ENSG00000267618, ENSG00000267642, ENSG00000267654, ENSG00000267656,
ENSG00000267661, ENSG00000267662, ENSG00000267714, ENSG00000267717, ENSG00000267737, ENSG00000267740, ENSG00000267750, ENSG00000267751, ENSG00000267764, ENSG00000267852, ENSG00000267858, ENSG00000267905, ENSG00000267924, ENSG00000267952, ENSG00000267986, ENSG00000267990, ENSG00000268061, ENSG00000268133, ENSG00000268173, ENSG00000268186, ENSG00000268230, ENSG00000268267, ENSG00000268364, ENSG00000268379, ENSG00000268400,
ENSG00000268582, ENSG00000268729, ENSG00000268750, ENSG00000268784, ENSG00000268804, ENSG00000268849, ENSG00000268858, ENSG00000268869, ENSG00000268870, ENSG00000268957, ENSG00000269014, ENSG00000269019, ENSG00000269026, ENSG00000269032, ENSG00000269054, ENSG00000269145, ENSG00000269172, ENSG00000269181, ENSG00000269242, ENSG00000269243, ENSG00000269303, ENSG00000269307, ENSG00000269403, ENSG00000269473, ENSG00000269533,
ENSG00000269546, ENSG00000269547, ENSG00000269580, ENSG00000269667, ENSG00000269749, ENSG00000269786, ENSG00000269811, ENSG00000269921, ENSG00000269961, ENSG00000269968, ENSG00000270090, ENSG00000270136, ENSG00000270149, ENSG00000270177, ENSG00000270189, ENSG00000270209, ENSG00000270228, ENSG00000270281, ENSG00000270289, ENSG00000270299, ENSG00000270321, ENSG00000270344, ENSG00000270409, ENSG00000270558, ENSG00000270578,
ENSG00000270593, ENSG00000270604, ENSG00000270607, ENSG00000270672, ENSG00000270673, ENSG00000270699, ENSG00000270705, ENSG00000270750, ENSG00000270761, ENSG00000270799, ENSG00000270861, ENSG00000270872, ENSG00000270876, ENSG00000270889, ENSG00000270890, ENSG00000270960, ENSG00000270982, ENSG00000271002, ENSG00000271013, ENSG00000271018, ENSG00000271022, ENSG00000271029, ENSG00000271040, ENSG00000271099, ENSG00000271138,
ENSG00000271180, ENSG00000271313, ENSG00000271333, ENSG00000271335, ENSG00000271361, ENSG00000271380, ENSG00000271412, ENSG00000271414, ENSG00000271430, ENSG00000271511, ENSG00000271525, ENSG00000271538, ENSG00000271576, ENSG00000271581, ENSG00000271616, ENSG00000271625, ENSG00000271671, ENSG00000271698, ENSG00000271707, ENSG00000271711, ENSG00000271714, ENSG00000271727, ENSG00000271741, ENSG00000271855, ENSG00000271857,
ENSG00000271888, ENSG00000271918, ENSG00000271949, ENSG00000271991, ENSG00000272081, ENSG00000272086, ENSG00000272139, ENSG00000272146, ENSG00000272162, ENSG00000272172, ENSG00000272192, ENSG00000272259, ENSG00000272269, ENSG00000272383, ENSG00000272410, ENSG00000272438, ENSG00000272446, ENSG00000272459, ENSG00000272502, ENSG00000272508, ENSG00000272523, ENSG00000272524, ENSG00000272525, ENSG00000272556, ENSG00000272562,
ENSG00000272617, ENSG00000272645, ENSG00000272647, ENSG00000272657, ENSG00000272663, ENSG00000272677, ENSG00000272679, ENSG00000272692, ENSG00000272693, ENSG00000272710, ENSG00000272721, ENSG00000272734, ENSG00000272741, ENSG00000272752, ENSG00000272801, ENSG00000272822, ENSG00000272853, ENSG00000272869, ENSG00000272888, ENSG00000272894, ENSG00000272896, ENSG00000272911, ENSG00000272916, ENSG00000272917, ENSG00000272921,
ENSG00000272927, ENSG00000272931, ENSG00000272933, ENSG00000272967, ENSG00000272980, ENSG00000272994, ENSG00000273004, ENSG00000273025, ENSG00000273062, ENSG00000273084, ENSG00000273106, ENSG00000273129, ENSG00000273154, ENSG00000273155, ENSG00000273167, ENSG00000273179, ENSG00000273184, ENSG00000273217, ENSG00000273249, ENSG00000273270, ENSG00000273272, ENSG00000273299, ENSG00000273341, ENSG00000273345, ENSG00000273433,
ENSG00000273472, ENSG00000273485, ENSG00000273537, ENSG00000273571, ENSG00000273596, ENSG00000273654, ENSG00000273674, ENSG00000273677, ENSG00000273784, ENSG00000273800, ENSG00000273812, ENSG00000273908, ENSG00000273961, ENSG00000274075, ENSG00000274086, ENSG00000274121, ENSG00000274154, ENSG00000274259, ENSG00000274322, ENSG00000274346, ENSG00000274396, ENSG00000274430, ENSG00000274520, ENSG00000274605, ENSG00000274709,
ENSG00000274717, ENSG00000274732, ENSG00000274740, ENSG00000274760, ENSG00000274775, ENSG00000274798, ENSG00000274819, ENSG00000274864, ENSG00000274874, ENSG00000274884, ENSG00000274922, ENSG00000275033, ENSG00000275198, ENSG00000275231, ENSG00000275294, ENSG00000275395, ENSG00000275406, ENSG00000275414, ENSG00000275468, ENSG00000275540, ENSG00000275559, ENSG00000275609, ENSG00000275613, ENSG00000275630, ENSG00000275645,
ENSG00000275693, ENSG00000275871, ENSG00000275942, ENSG00000275971, ENSG00000275981, ENSG00000276057, ENSG00000276087, ENSG00000276089, ENSG00000276107, ENSG00000276116, ENSG00000276141, ENSG00000276179, ENSG00000276185, ENSG00000276302, ENSG00000276494, ENSG00000276496, ENSG00000276528, ENSG00000276530, ENSG00000276664, ENSG00000276771, ENSG00000276784, ENSG00000276805, ENSG00000276949, ENSG00000276958, ENSG00000276960,
ENSG00000276991, ENSG00000277013, ENSG00000277072, ENSG00000277108, ENSG00000277119, ENSG00000277192, ENSG00000277288, ENSG00000277319, ENSG00000277357, ENSG00000277427, ENSG00000277444, ENSG00000277465, ENSG00000277466, ENSG00000277496, ENSG00000277572, ENSG00000277599, ENSG00000277602, ENSG00000277653, ENSG00000277672, ENSG00000277694, ENSG00000277718, ENSG00000277755, ENSG00000277830, ENSG00000277966, ENSG00000277981,
ENSG00000278013, ENSG00000278041, ENSG00000278045, ENSG00000278050, ENSG00000278144, ENSG00000278324, ENSG00000278333, ENSG00000278334, ENSG00000278342, ENSG00000278400, ENSG00000278404, ENSG00000278572, ENSG00000278592, ENSG00000278684, ENSG00000278778, ENSG00000278822, ENSG00000278863, ENSG00000278897, ENSG00000278922, ENSG00000278938, ENSG00000278941, ENSG00000278952, ENSG00000278966, ENSG00000278999, ENSG00000279001,
ENSG00000279021, ENSG00000279063, ENSG00000279065, ENSG00000279067, ENSG00000279140, ENSG00000279155, ENSG00000279161, ENSG00000279163, ENSG00000279164, ENSG00000279172, ENSG00000279200, ENSG00000279229, ENSG00000279243, ENSG00000279257, ENSG00000279283, ENSG00000279306, ENSG00000279310, ENSG00000279320, ENSG00000279322, ENSG00000279329, ENSG00000279339, ENSG00000279340, ENSG00000279346, ENSG00000279361, ENSG00000279368,
ENSG00000279388, ENSG00000279393, ENSG00000279407, ENSG00000279412, ENSG00000279422, ENSG00000279430, ENSG00000279444, ENSG00000279446, ENSG00000279459, ENSG00000279491, ENSG00000279520, ENSG00000279539, ENSG00000279581, ENSG00000279589, ENSG00000279601, ENSG00000279602, ENSG00000279609, ENSG00000279610, ENSG00000279613, ENSG00000279617, ENSG00000279638, ENSG00000279673, ENSG00000279691, ENSG00000279708, ENSG00000279742,
ENSG00000279775, ENSG00000279781, ENSG00000279799, ENSG00000279803, ENSG00000279821, ENSG00000279840, ENSG00000279874, ENSG00000279879, ENSG00000279884, ENSG00000279886, ENSG00000279977, ENSG00000280014, ENSG00000280040, ENSG00000280044, ENSG00000280048, ENSG00000280073, ENSG00000280122, ENSG00000280129, ENSG00000280132, ENSG00000280139, ENSG00000280155, ENSG00000280156, ENSG00000280161, ENSG00000280166, ENSG00000280167,
ENSG00000280178, ENSG00000280182, ENSG00000280186, ENSG00000280187, ENSG00000280194, ENSG00000280215, ENSG00000280221, ENSG00000280232, ENSG00000280233, ENSG00000280254, ENSG00000280269, ENSG00000280277, ENSG00000280285, ENSG00000280298, ENSG00000280302, ENSG00000280303, ENSG00000280304, ENSG00000280306, ENSG00000280311, ENSG00000280326, ENSG00000280329, ENSG00000280331, ENSG00000280414, ENSG00000280426, ENSG00000280439,
ENSG00000280440, ENSG00000280530, ENSG00000280560, ENSG00000280607, ENSG00000280649, ENSG00000280671, ENSG00000280717, ENSG00000280852, ENSG00000280893, ENSG00000280916, ENSG00000280987, ENSG00000281162, ENSG00000281192, ENSG00000281348, ENSG00000281501, ENSG00000281613, ENSG00000281620, ENSG00000281657, ENSG00000281760, ENSG00000282206, ENSG00000282501, ENSG00000282527, ENSG00000282651, ENSG00000282682, ENSG00000282718,
ENSG00000282836, ENSG00000282840, ENSG00000282870, ENSG00000282897, ENSG00000282933, ENSG00000282988, ENSG00000282996, ENSG00000283084, ENSG00000283108, ENSG00000283138, ENSG00000283155, ENSG00000283156, ENSG00000283182, ENSG00000283189, ENSG00000283202, ENSG00000283224, ENSG00000283233, ENSG00000283241, ENSG00000283251, ENSG00000283263, ENSG00000283299, ENSG00000283316, ENSG00000283332, ENSG00000283352, ENSG00000283411,
ENSG00000283412, ENSG00000283430, ENSG00000283525, ENSG00000283529, ENSG00000283549, ENSG00000283563, ENSG00000283580, ENSG00000283587, ENSG00000283625, ENSG00000283635, ENTPD1-AS1, ENTPD2, ENTPD3, ENTPD3-AS1, ENTPD4, ENTPD6, ENTPD7, ENTPD8, ENTR1, ENTREP2, ENY2, EOGT, EOLA1, EOLA1-DT, EOLA2-DT,
EP300, EP400, EP400P1, EPAS1, EPB41, EPB41L1, EPB41L2, EPB41L3, EPB41L4A, EPB41L4A-AS3, EPB41L4B, EPB41L5, EPC1, EPC1-AS1, EPCIP-AS1, EPDR1, EPHA1, EPHA10, EPHA2, EPHA4, EPHA6, EPHA7, EPHA8, EPHB1, EPHB2,
EPHB3, EPHX2, EPHX4, EPM2AIP1, EPN2, EPN2-AS1, EPOR, EPPK1, EPRS1, EPS15, EPS15-AS1, EPS15L1, EPS8, EPS8L1, EPSTI1, ERAL1, ERAP2, ERBB2, ERBB3, ERBB4, ERBIN, ERC1, ERCC1, ERCC3, ERCC5,
ERCC6, ERCC6L2, ERCC6L2-AS1, ERCC8, ERFE, ERG, ERG28, ERGIC1, ERGIC2, ERGIC3, ERI1, ERI2, ERICH1, ERICH6, ERICH6-AS1, ERLEC1, ERLIN1, ERLIN2, ERLN, ERMAP, ERMARD, ERMN, ERMP1, ERN1, ERO1B,
ERP44, ERRFI1, ESAM, ESAM-AS1, ESCO1, ESCO2, ESD, ESF1, ESPN, ESPNL, ESR1, ESR2, ESRP1, ESRP2, ESYT1, ESYT2, ETF1, ETFA, ETFB, ETFDH, ETFRF1, ETHE1, ETNK1, ETNK1-DT, ETNK2,
ETS1, ETS2, ETV1, ETV2, ETV3, ETV4, ETV5, ETV6, EVA1B, EVA1C, EVI2B, EVI5, EVL, EVPLL, EVX1, EVX1-AS, EWSR1, EXD2, EXD3, EXO1, EXOC1, EXOC1L, EXOC2, EXOC3, EXOC3L2,
EXOC3L4, EXOC4, EXOC5, EXOC6, EXOC7, EXOG, EXOSC1, EXOSC10, EXOSC2, EXOSC3, EXOSC4, EXOSC5, EXOSC6, EXOSC7, EXOSC8, EXOSC8P1, EXOSC9, EXT2, EXTL1, EXTL2, EXTL3, EXTL3-AS1, EYA1, EYA3, EYS,
EZH1, EZR, F11R, F12, F13A1, F2R, F2RL1, F2RL3, F3, F7, F8, F8A1, FAABTP, FAAH, FAAP100, FAAP20, FAAP24, FABP3, FABP5, FABP5P3, FABP5P5, FABP7, FADD, FADS1, FADS2,
FADS3, FAF1, FAF2, FAH, FAHD1, FAHD2A, FAIM, FAIM2, FALEC, FAM107A, FAM110A, FAM111A, FAM114A2, FAM117A, FAM117B, FAM120A, FAM120AOS, FAM120B, FAM124A, FAM131A, FAM131B, FAM131B-AS2, FAM131C, FAM133B, FAM133GP,
FAM135A, FAM135A-AS1, FAM135B, FAM13A, FAM13B, FAM13C, FAM149B1, FAM149DP, FAM151B, FAM151B-DT, FAM161A, FAM161B, FAM162A, FAM167A, FAM169A, FAM169BP, FAM171A1, FAM171A2, FAM171B, FAM174A, FAM174A-DT, FAM174B, FAM174C, FAM181B, FAM184A,
FAM184B, FAM193A, FAM193B, FAM199X, FAM204A, FAM216A, FAM217B, FAM219A, FAM219B, FAM21EP, FAM220A, FAM222B, FAM227A, FAM227B, FAM228B, FAM229B, FAM230I, FAM234A, FAM234B, FAM238A, FAM240C, FAM241B, FAM24B, FAM25BP, FAM30A,
FAM3C, FAM3D, FAM43A, FAM47E, FAM47E-STBD1, FAM50B, FAM53A, FAM53B, FAM66C, FAM76A, FAM76B, FAM78A, FAM78B, FAM81A, FAM81B, FAM86C2P, FAM86HP, FAM86JP, FAM88B, FAM89A, FAM89B, FAM8A1, FAM91A1, FAM9CP1, FAN1,
FANCA, FANCB, FANCD2, FANCD2OS, FANCE, FANCG, FANCI, FANCL, FAP, FAR2, FAR2P2, FARP1, FARS2, FARS2-AS2, FARSB, FAS, FASN, FASTKD1, FASTKD2, FASTKD4, FASTKD5, FAT1, FAU, FAUP4, FAXDC2,
FBH1, FBL, FBLN2, FBLN5, FBLN7, FBN1, FBN1-DT, FBN2, FBP1, FBRS, FBRSL1, FBXL12, FBXL13, FBXL14, FBXL16, FBXL17, FBXL18, FBXL19, FBXL2, FBXL20, FBXL22, FBXL3, FBXL4, FBXL5, FBXL8,
FBXL9P, FBXO10, FBXO11, FBXO15, FBXO17, FBXO2, FBXO21, FBXO22, FBXO24, FBXO25, FBXO27, FBXO3, FBXO31, FBXO32, FBXO33, FBXO34, FBXO34-AS1, FBXO36, FBXO38, FBXO4, FBXO41, FBXO42, FBXO43, FBXO45, FBXO48,
FBXO5, FBXO6, FBXO7, FBXO8, FBXW11, FBXW11P1, FBXW2, FBXW5, FBXW7, FBXW8, FCER1A, FCER1G, FCGR2A, FCGRT, FCHO1, FCHO2, FCHSD2, FCMR, FCN2, FCRL3-AS1, FCRL6, FCRLA, FCRLB, FDFT1, FDPSP9,
FECH, FEM1C, FEN1, FENDRR, FER, FER1L4, FERMT2, FERMT3, FES, FEV, FEZ2, FFAR4, FGA, FGD2, FGD3, FGD4, FGD5-AS1, FGD6, FGF13, FGF18, FGF22, FGF6, FGF7, FGF9, FGFBP2,
FGFR1, FGFR1OP2, FGFR2, FGFR3, FGFR4, FGFRL1, FGGY, FH, FHAD1, FHIP1A, FHIP1A-DT, FHIP1B, FHIP2A, FHIP2B, FHL1, FHL1P1, FHOD1, FHOD3, FIBCD1, FIBP, FICD, FIG4, FIGNL2-DT, FILIP1, FILIP1L,
FILNC1, FIP1L1, FIRRM, FIS1, FIZ1, FJX1, FKBP10, FKBP1A, FKBP1B, FKBP2, FKBP7, FKBP8, FKBP9, FLACC1, FLCN, FLG-AS1, FLI1, FLII, FLJ13224, FLOT2, FLRT2, FLT1, FLT3, FLT3LG, FLVCR1,
FLVCR1-DT, FLVCR2, FLYWCH1, FLYWCH2, FMC1, FMC1-LUC7L2, FMN1, FMN2, FMNL1, FMNL3, FMO4, FMO5, FMO6P, FMR1, FMR1-AS1, FN1, FNBP1, FNBP1L, FNBP4, FNDC1, FNDC1-AS1, FNDC10, FNDC11, FNDC3A, FNDC3B,
FNDC4, FNDC5, FNIP1, FNIP2, FNTA, FNTB, FO704657.1, FOCAD, FOCAD-AS1, FOLH1, FOLR3, FOS, FOSB, FOSL1, FOSL2, FOSL2-AS1, FOXA3, FOXC1, FOXD1, FOXD3-AS1, FOXF1, FOXH1, FOXI1, FOXJ2, FOXJ3,
FOXK1, FOXK2, FOXM1, FOXN2, FOXN3, FOXN3-AS1, FOXN3P1, FOXN4, FOXO1, FOXO3, FOXO4, FOXP1, FOXP2, FOXP4-AS1, FOXRED2, FOXS1, FP325330.2, FP565171.1, FRA10AC1, FRAS1, FRAT1, FRAT2, FRG1, FRG1-DT, FRG1CP,
FRG1HP, FRG2GP, FRMD4A, FRMD4B, FRMD6, FRMD8, FRMPD1, FRMPD2, FRRS1, FRS3, FRY, FRYL, FSCN1, FSCN3, FSD1, FSD1L, FSIP1, FSIP2, FST, FSTL3, FSTL4, FTCDNL1, FTH1, FTLP10, FTO,
FTSJ3, FUBP3, FUCA2, FUNDC2, FUOM, FUS, FUT3, FUT4, FUT6, FUT8, FUZ, FXN, FXNP2, FXR1, FXYD1, FXYD2, FXYD3, FXYD4, FXYD5, FYCO1, FYN, FYRD1, FYTTD1, FZD1, FZD4,
FZD4-DT, FZD5, FZD6, FZD8, FZD9, FZR1, G2E3, G3BP1, G3BP2, G6PC3, G6PD, GAA, GAB1, GAB2, GAB3, GABARAPL1, GABARAPL2, GABARAPL3, GABBR1, GABBR2, GABPB1, GABPB2, GABRA4, GABRA6, GABRB2,
GABRD, GABRE, GABRR1, GACAT3, GAD1, GADD45A, GADD45B, GADD45G, GADD45GIP1, GADL1, GAK, GAL, GAL3ST2, GALC, GALE, GALK1, GALK2, GALNS, GALNT1, GALNT10, GALNT11, GALNT12, GALNT15, GALNT16, GALNT2,
GALNT3, GALNT4, GALNT6, GALNT7, GALNT7-DT, GALNT8, GALR1, GALT, GAN, GANAB, GAPDH, GAPDHS, GAPLINC, GAPT, GAPVD1, GAR1-DT, GAREM1, GAREM2, GARNL3, GARS1, GAS1, GAS1RR, GAS2, GAS2L1, GAS2L3,
GAS6, GAS7, GASK1A, GASK1B, GATA2, GATA3, GATA3-AS1, GATA6, GATA6-AS1, GATAD1, GATAD2A, GATAD2B, GATC, GATD1-DT, GATM, GBA1, GBA1LP, GBA2, GBGT1, GBP2, GBP5, GBX2, GBX2-AS1, GCA, GCAT,
GCAWKR, GCC1, GCC2, GCC2-AS1, GCDH, GCFC2, GCH1, GCHFR, GCK, GCLC, GCLM, GCN1, GCNT1, GCNT2P1, GCOM1, GCSAM, GCSAML, GCSH, GDA, GDAP1, GDAP2, GDE1, GDF1, GDF15, GDF5,
GDF7, GDF9, GDI1, GDI2, GDNF, GDPD2, GDPD5, GDPGP1, GEM, GEMIN2, GEMIN4, GEMIN5, GEMIN6, GEMIN7, GEMIN8, GEN1, GET1, GET4, GFER, GFI1, GFI1B, GFM1, GFM2, GFOD1, GFOD2,
GFOD3P, GFPT2, GFRA1, GFRA2, GFUS, GGA1, GGA2, GGA3, GGACT, GGCTP1, GGCX, GGH, GGNBP2, GGPS1, GGT1, GGT7, GGTA1, GHDC, GHET1, GHITM, GHR, GHRHR, GHRL, GHRLOS, GID8,
GIGYF2, GIHCG, GIMAP1, GIMAP1-GIMAP5, GIMAP7, GINS2, GINS4, GIPC1, GIRGL, GIT1, GJA3, GJA4, GJB2, GJB3, GJB6, GJC1, GJC3, GK5, GKAP1, GLB1L, GLB1L2, GLB1L3, GLCCI1, GLCE, GLDC,
GLDN, GLG1, GLI1, GLI2, GLI3, GLI4, GLIPR1, GLIPR1L1, GLIPR2, GLIS1, GLIS2, GLIS3, GLMN, GLMP, GLOD4, GLP2R, GLRB, GLRX3P1, GLRX5, GLS, GLT1D1, GLT8D1, GLT8D2, GLTC1, GLTP,
GLUD1, GLUD1P3, GLUL, GLYCTK, GLYR1, GM2A, GMCL1, GMDS, GMDS-DT, GMEB1, GMEB2, GMFB, GMFG, GMIP, GMNN, GMPR, GMPR2, GMPS, GNA11, GNA12, GNA13, GNA15, GNA15-DT, GNAI2, GNAI3,
GNAL, GNAO1, GNAQ, GNAS, GNAZ, GNB1, GNB1-DT, GNB1L, GNB2, GNB3, GNB4, GNB5, GNE, GNG12, GNG2, GNG4, GNG5, GNGT2, GNL1, GNL2, GNL3, GNLY, GNPDA1, GNPNAT1, GNPTAB,
GNPTG, GNRHR2, GOLGA1, GOLGA2, GOLGA3, GOLGA4, GOLGA7, GOLGA7B, GOLGA8A, GOLGA8B, GOLGA8M, GOLIM4, GOLM1, GOLM2, GOLPH3, GOLPH3L, GOLT1A, GON4L, GON7, GOPC, GORAB-AS1, GORASP1, GORASP2, GOSR1, GOSR2,
GOT2, GP2, GP6, GP9, GPAA1, GPALPP1, GPAM, GPANK1, GPAT3, GPAT4, GPATCH11, GPATCH4, GPBAR1, GPBP1, GPBP1L1, GPC1, GPC1-AS1, GPC2, GPC5, GPCPD1, GPD1L, GPD2, GPER1, GPHRA, GPI,
GPLD1, GPN1, GPN2, GPN3, GPNMB, GPR108, GPR132, GPR137, GPR137B, GPR137C, GPR146, GPR155, GPR157, GPR158, GPR160, GPR161, GPR171, GPR176, GPR176-DT, GPR18, GPR180, GPR183, GPR19, GPR199P, GPR27
